Phenotype: utilization of zinc source: absent
Species: Candida albicans SC5314
Database: Candida Genome Database phenotype annotations
Description: The ability to utilize the specified compound as a source of zinc.

Genes whose perturbation gives this phenotype (1):
- PRA1 (Pra1p): null, homozygous diploid, classical genetics, fails to grow under strong zinc depletion PMID:41315346; reduction of function, homozygous diploid, classical genetics, fails to grow under strong zinc depletion PMID:41315346
